Crtc1 (CREB regulated transcription coactivator 1)
Mus musculus, TransmiR v3, literature

Activated microRNAs (2):
- mmu-mir-132: PMID 26797246
- mmu-mir-212: PMID 26797246
